slc11a1
Homo sapiens, Harmonizome dataset GeneRIF Biological Term Annotations

Set type: biological term
Association: gene-biological term associations from literature-supported statements describing functions of genes
Measurement: association by literature curation

Genes (10):
- KIR2DS2 (killer cell immunoglobulin like receptor, two Ig domains and short cytoplasmic tail 2)
- TLR2 (toll like receptor 2)
- SERPINA1 (serpin family A member 1)
- KIR3DS1 (killer cell immunoglobulin like receptor, three Ig domains and short cytoplasmic tail 1)
- TF (transferrin)
- KIR2DS5 (killer cell immunoglobulin like receptor, two Ig domains and short cytoplasmic tail 5)
- SLC11A1 (solute carrier family 11 member 1)
- NOS2 (nitric oxide synthase 2)
- ELAVL1 (ELAV like RNA binding protein 1)
- ATF3 (activating transcription factor 3)
